ARSENIC TRIOXIDE
Homo sapiens, Enrichr library DGIdb Drug Targets 2024

Set type: protein targets of a drug or compound
Resource: https://dgidb.org/

Genes (22):
DNMT1, BIRC5, PML, CCND1, JUN, MAPK1, TERT, TXNRD1, MAPK10, SERPINE1, GSTO1, IL6, SMO, MYCN, CDKN1A, IKBKB, TXNRD2, FAS, EPO, MAPK3, BDNF, FGFR1
